Organism: Xenopus laevis
Source: Xenbase phenotype annotations

Genes whose perturbation gives this phenotype (2):
- atp6v0c.L (ATPase, H+ transporting, lysosomal 16kDa, V0 subunit c L homeolog): mRNA injection PMID:21761475
- atp6v0c.S (ATPase, H+ transporting, lysosomal 16kDa, V0 subunit c S homeolog): mRNA injection PMID:21761475

Phenotype: increased size of the cell in cranial neural crest
An increase in the size of the cell in the cranial neural crest.
Identifier: XPO:0103608
Synonyms: enlarged cell in cranial neural crest
